# Syndactyly type 4 ORPHA:93405

Organism: Homo sapiens
Source: Enrichr library Orphanet Augmented 2021
Set type: genes associated with a disease
Resource: http://www.orphadata.org/

Genes (102):
NBPF1, LARP4, PALS1, PLS1, KIF21A, LRPPRC, MATCAP2, NOS1AP, PANK1, KIAA1549, ROCK2, OCLN, FOXA1, GFPT1, YES1, RAB3IP, TRIM37, ADGRA3, COX11, EPB41L4B, MNX1, ARFGEF3, NMD3, KIF12, DCDC2,
PRKCI, SELENOI, MRPL42, MYO5C, HACD3, TOM1L1, MIB1, CEP70, CLTC, ARHGEF26, SLC30A9, EPB41L5, ARHGEF12, MAGI3, NCKAP1, FOXA2, GAREM1, CYP51A1, STXBP4, MARVELD2, ZC3H14, ZNRF3, PDZD8, WWC1, C2orf72,
PPP1R9A, PANK3, PARD6B, CAND1, PTPN3, TMC7, RHPN2, VEZT, APPBP2, PEX13, CANX, HNF4A, DNAJC22, DPY19L4, HNF4G, SCAMP1, CXADR, PIK3C2A, ABI2, KIAA1958, SHANK2, TMTC3, AVL9, ARHGAP5, KLHL23,
ARPP19, ZNF664, VAPB, CGN, DNAH14, DCUN1D4, KRT8, SOWAHB, YIPF6, MATR3, HSPA4L, SLC12A2, SHH, LMBR1, SPIRE2, TCAF1, ONECUT2, ARL6IP1, MYO5B, CLDN12, L2HGDH, WDR72, PTPN11, ATE1, PLCH1,
WASL, TMEM106B
